Organism: Mus musculus
Source: Mouse Genome Informatics, Mammalian Phenotype annotations of single-gene genotypes

Genes whose perturbation gives this phenotype (40):
- Cisd2 (CDGSH iron sulfur domain 2): Cisd2<tm1a(EUCOMM)Wtsi>/Cisd2<tm1a(EUCOMM)Wtsi>
- Sytl1 (synaptotagmin-like 1): Sytl1<tm1a(KOMP)Wtsi>/Sytl1<tm1a(KOMP)Wtsi> PMID:24652767
- Slco1b2 (solute carrier organic anion transporter family, member 1b2): Slco1b2<tm1Cdk>/Slco1b2<tm1Cdk> PMID:18296417
- Rgsc370: Rgsc370/Rgsc370<+>
- Rgsc1472: Rgsc1472/Rgsc1472<+>
- Slc38a10 (solute carrier family 38, member 10): Slc38a10<tm2a(EUCOMM)Wtsi>/Slc38a10<tm2a(EUCOMM)Wtsi>; Slc38a10<tm1a(EUCOMM)Wtsi>/Slc38a10<tm1a(EUCOMM)Wtsi> PMID:24652767
- Cbr2 (carbonyl reductase 2): Cbr2<tm1b(EUCOMM)Hmgu>/Cbr2<tm1b(EUCOMM)Hmgu>
- Wbp2 (WW domain binding protein 2): Wbp2<tm2a(EUCOMM)Wtsi>/Wbp2<tm2a(EUCOMM)Wtsi> PMID:26881968
- Nrgn (neurogranin): Nrgn<em1(IMPC)H>/Nrgn<em1(IMPC)H>
- Wac (WW domain containing adaptor with coiled-coil): Wac<tm2b(EUCOMM)Wtsi>/Wac<+>
- Chd9 (chromodomain helicase DNA binding protein 9): Chd9<tm1a(EUCOMM)Wtsi>/Chd9<tm1a(EUCOMM)Wtsi>
- Izumo1r (IZUMO1 receptor, JUNO): Izumo1r<tm2a(KOMP)Wtsi>/Izumo1r<tm2a(KOMP)Wtsi>
- Hr (Hr, lysine demethylase and nuclear receptor corepressor): Hr<em1(IMPC)H>/Hr<em1(IMPC)H>
- Prss3b (serine protease 3B): Prss3b<tm1.1Satom>/Prss3b<+> PMID:30487519
- Nsun2 (NOL1/NOP2/Sun domain family member 2): Nsun2<tm1a(EUCOMM)Wtsi>/Nsun2<+>; Nsun2<tm1a(EUCOMM)Wtsi>/Nsun2<tm1a(EUCOMM)Wtsi> PMID:24652767
- Sfpq (splicing factor proline/glutamine rich (polypyrimidine tract binding protein associated)): Sfpq<tm1a(EUCOMM)Wtsi>/Sfpq<+>
- Cpa1 (carboxypeptidase A1, pancreatic): Cpa1<tm1Satom>/Cpa1<tm1Satom> PMID:30045879
- Usp54 (ubiquitin specific peptidase 54): Usp54<tm1b(KOMP)Wtsi>/Usp54<tm1b(KOMP)Wtsi>
- Relb (Relb proto-oncogene, NFKB subunit): Relb<shep>/Relb<shep>
- Rgsc629: Rgsc629/Rgsc629<+>
- Fbn2 (fibrillin 2): Fbn2<em1(IMPC)Rbrc>/Fbn2<em1(IMPC)Rbrc>
- Cybc1 (cytochrome b 245 chaperone 1): Cybc1<tm1a(KOMP)Wtsi>/Cybc1<tm1a(KOMP)Wtsi>
- Cyba (cytochrome b-245, alpha polypeptide): Cyba<tm1a(EUCOMM)Wtsi>/Cyba<tm1a(EUCOMM)Wtsi>
- Gdap2 (ganglioside-induced differentiation-associated-protein 2): Gdap2<em1(IMPC)Wtsi>/Gdap2<em1(IMPC)Wtsi>
- Strbp (spermatid perinuclear RNA binding protein): Strbp<em1(IMPC)Hmgu>/Strbp<em1(IMPC)Hmgu>
- Pitx3 (paired-like homeodomain transcription factor 3): Pitx3<eyl>/Pitx3<eyl> PMID:20033184
- Col1a2 (collagen, type I, alpha 2): Col1a2<tm1b(EUCOMM)Wtsi>/Col1a2<tm1b(EUCOMM)Wtsi>
- Oat (ornithine aminotransferase): Oat<rhg>/Oat<rhg>
- Duoxa2 (dual oxidase maturation factor 2): Duoxa2<tm1b(KOMP)Wtsi>/Duoxa2<tm1b(KOMP)Wtsi>
- Wdr45 (WD repeat domain 45): Wdr45<em1Wrst>/Y PMID:34043061
- Mib2 (mindbomb E3 ubiquitin protein ligase 2): Mib2<tm1a(EUCOMM)Wtsi>/Mib2<tm1a(EUCOMM)Wtsi>
- Prkab1 (protein kinase, AMP-activated, beta 1 non-catalytic subunit): Prkab1<tm1b(KOMP)Wtsi>/Prkab1<tm1b(KOMP)Wtsi>
- Ush1c (USH1 protein network component harmonin): Ush1c<tm1a(KOMP)Wtsi>/Ush1c<tm1a(KOMP)Wtsi>
- Mybpc3 (myosin binding protein C, cardiac): Mybpc3<tm1a(EUCOMM)Hmgu>/Mybpc3<tm1a(EUCOMM)Hmgu>
- Rgsc522: Rgsc522/Rgsc522<+>
- Gna11 (guanine nucleotide binding protein, alpha 11): Gna11<tm1a(EUCOMM)Wtsi>/Gna11<tm1a(EUCOMM)Wtsi>
- Col4a3 (collagen, type IV, alpha 3): Col4a3<tm1b(EUCOMM)Wtsi>/Col4a3<tm1b(EUCOMM)Wtsi>
- Gimap6 (GTPase, IMAP family member 6): Gimap6<tm1a(KOMP)Wtsi>/Gimap6<tm1a(KOMP)Wtsi>
- Fkbp10 (FK506 binding protein 10): Fkbp10<tm2a(EUCOMM)Wtsi>/Fkbp10<+>
- Nfkb1 (nuclear factor of kappa light polypeptide gene enhancer in B cells 1, p105): Nfkb1<tm1a(KOMP)Wtsi>/Nfkb1<tm1a(KOMP)Wtsi>

Phenotype: decreased circulating amylase level
reduction in the concentration of a group of amylolytic enzymes that cleave starch, glycogen, and related alpha-1,4-glucans in the blood
Identifier: MP:0008805
Synonyms: decreased circulating diastase level; reduced circulating amylase level
Parent terms: is a abnormal circulating amylase level; is a decreased circulating enzyme level
